# acromesomelic dysplasia 3

Organism: Homo sapiens
Source: Rat Genome Database disease ontology annotations
Evidence codes: EXP inferred from experiment; IAGP association of genotype and phenotype

An acromesomelic dysplasia that is characterized by short stature and shortened limbs with severe distal limb anomalies with rudimentary fingers and toes and that has material basis in homozygous mutation in the BMPR1B gene on chromosome 4q22.

Genes annotated directly (1):
- BMPR1B (bone morphogenetic protein receptor type 1B): EXP from CTD PMID:15805157; IAGP from ClinVar; IAGP from OMIM; 7 more

Identifier: DOID:0081237
Synonyms: acromesomelic chondrodysplasia, with genital anomalies; acromesomelic chondrodysplasia with or without genital anomalies; acromesomelic dysplasia, Demirhan type; AMD3; AMDD
Parent terms: is a autosomal recessive disease; is a acromesomelic dysplasia; is a ovarian disease; is a Congenital Limb Deformities
